# L-cysteine transport

Organism: Escherichia coli K-12
Source: Gene Ontology annotations
Aspect: biological process
Evidence codes: IEA electronic annotation

The directed movement of L-cysteine into, out of or within a cell, or between cells, by means of some agent such as a transporter or pore.

Genes annotated directly (1):
- cydD (heme ABC transporter subunit CydD): involved in, IEA

Further genes annotated to more specific terms (8):
bcr, cydC, cyuP, eamA, eamB, tcyJ, tcyL, tcyN

Identifier: GO:0042883
Parent terms: is a sulfur amino acid transport; is a neutral amino acid transport; is a L-amino acid transport
Child terms with annotated genes: L-cysteine transmembrane transport (9)
